# Hemiplegia/hemiparesis

Organism: Homo sapiens
Source: Enrichr library DisGeNET
Set type: genes associated with a disease
Resource: https://www.disgenet.org

Genes (52):
RPE65 PEX7 SPATA7 PNPLA6 RPGRIP1 ABCA1 TULP1 RNF216 IMPDH1 LCA5 IQCB1 RDH12 KCNJ13 PRRT2 NMNAT1 PCYT1A HESX1 OTX2 GDF6 SMARCB1 CPT1A TREX1 RNASEH2A L1CAM HPRT1
VHL FGFR1 PHYH CEP290 AIPL1 APOA1 NAGA ATP1A2 IFT140 ARG1 CRX RNASEH2C CACNA1A SOX3 ADAR RNASEH2B GUCY2D SCN1A RD3 SOX2 CRB1 PROKR2 LRAT IFIH1 SAMHD1
ARNT2 SLC12A6
